PFOCR Pathways 2023
Organism: Homo sapiens
Source: Enrichr
Each entry lists genes read from a pathway figure of a published paper.

## PMC6735542 F1
Genes: SLC7A5, SLC3A2, SLC7A11, MTOR, COCH

## PMC2801237 F5
Genes: MDC1, MRE11, ATM, BRCA1, RNF8, RAD50, ATR

## PMC7688515 F2
Genes: ESRRA, USP9X, AK1, ULK1, LGALS9, HIF1A, MTOR

## PMC6834079 F1
Genes: BOC, SMO, HHIP, SUFU, PTCH1, KIF7

## PMC7551253 F8
Genes: RAD51, MRE11, CDK1, LIG4, BRCA1, RAD50, BARD1

## PMC5932357 F2
Genes: TBK1, ESX1, IRF3, CGAS, OASL

## PMC4951124 F6
Genes: SMAD3, SRC, CXCL12, SMAD4, CXCR4, EGFR

## PMC2768529 F8
Genes: IL15RA, CAD, TRADD, FADD, TRAF2

## PMC3317170 F3
Genes: CXCL10, IL6, IFNG, CCL5, TLR9, TNF, TLR3

## PMC7285805 F2
Genes: STAT6, JAK3, TYK2, JAK1, IL13RA1, IL13RA2, JAK2

## PMC2790404 F2
Genes: IFNE, IRF3, TLR9, IRF7, TLR3

## PMC7105732 F1
Genes: IL21, TH, TLR9, TLR7, TLR4

## PMC7934645 F3
Genes: SMO, FOXF2, CUL3, SUFU, SPOP, KIF7

## PMC6912814 F1
Genes: PRKN, PINK1, LAMP2, ATP13A2, LAMP1, LRRK2

## PMC8003318 F2
Genes: APAF1, SMARCE1, BCL2, PDGFB, PTEN, MCL1, MDM2

## PMC7744575 F6
Genes: NAPA, CAMK2B, NPL, SLC8A2, SYT7

## PMC5691655 F1
Genes: TDP2, POLK, SMC6, POLL, SMC5, POLH

## PMC7979820 F4
Genes: KDM5B, FOXA1, KMT2D, KMT2C, ARID1A, ESR1, DNMT1, EZH2

## PMC7725871 F2
Genes: MYD88, LBP, HMGB1, CD14, MTOR, TLR4

## PMC8000623 F2
Genes: JUN, STX8, CTSZ, AP3B1, ARCN1, S100A8

## PMC8071448 F2
Genes: INSR, HMGA1B, RACGAP1, PTEN, HMGA1, CP

## PMC6689986 F1
Genes: SMAD5, BMP2, CAT, SMAD1, ATG7, ATG5

## PMC6028070 F1
Genes: TRADD, FADD, TNF, TRAF2, JAK1

## PMC7372134 F2
Genes: MAF, GSK3B, JUN, KEAP1, HMOX1, FOS, HIF1A, BACH1

## PMC7492540 F1
Genes: AR, FOXA1, MYC, WNT7B, PTEN

## PMC4515750 F1
Genes: TES, AGO2, AGO3, DICER1, DROSHA

## PMC7764760 F3
Genes: TSG101, BTC, EGF, PLD2, EGFR, ARF6

## PMC7999074 F1
Genes: LATS1, TAFAZZIN, MST1, NF2, SAV1, VGLL4

## PMC7236859 F1
Genes: AR, ERBB4, MAOA, ERBB2, IGF1

## PMC3877903 F9
Genes: BAD, CDK4, CDK2, BCL2, BAX

## PMC7379134 F8
Genes: XBP1, BAD, BCL2, TRAF2, EIF2A

## PMC7369905 F4
Genes: CD86, MARCO, CD80, TNF, FOXO1

## PMC7600476 F3
Genes: CDKN2A, STAT3, BCL2, BAX, PTEN, BRAF, MTOR, MDM2

## PMC7765227 F2
Genes: MYD88, TRAF6, MAK, VCAM1, ICAM1

## PMC7136521 F1
Genes: FZD2, CDH5, STAT3, DKK1, CD34, CCR3

## PMC7330666 F3
Genes: LEF1, EGFL6, GSK3B, APC, AXIN1, MTOR

## PMC7829553 F3
Genes: NUDT12, PEX5, PEX7, PEX13, PEX14

## PMC8044534 F2
Genes: STAT3, KEAP1, HMOX1, IL6R, HIF1A, BACH1

## PMC7246871 F5
Genes: RFK, HTR2C, NF2, PPARG, TSPO, TNF, PLAUR, PGR

## PMC7856673 F1
Genes: SRC, ROCK2, ARHGEF1, CXCL2, CXCL1, VCAM1, ICAM1

